Gene list: Decreased Pancreatic Alpha Cell Number MP:0009177
Species: Mus musculus
Database: Enrichr library MGI Mammalian Phenotype Level 4 2024
Set type: genes associated with a phenotype
Resource: http://www.informatics.jax.org/

Genes (10):
Insm1, Dach1, Onecut1, INS, Glis3, Cacna1e, Neurod1, Aqp7, Ptf1a, Nkx2-2
